Disease: Traumatic Subarachnoid Hemorrhage
Species: Rattus norvegicus
Database: Rat Genome Database disease ontology annotations
Description: Bleeding into the SUBARACHNOID SPACE due to CRANIOCEREBRAL TRAUMA. Minor hemorrhages may be asymptomatic; moderate to severe hemorrhages may be associated with INTRACRANIAL HYPERTENSION and VASOSPASM, INTRACRANIAL.
Identifier: DOID:9007290
Synonyms: Post Traumatic Subarachnoid Hemorrhage; Post-Traumatic Subarachnoid Hemorrhages; Traumatic Subarachnoid Hemorrhages
Parent terms: is a Subarachnoid Hemorrhage; is a Cerebrovascular Trauma; is a Traumatic Intracranial Hemorrhage
Evidence codes: IMP mutant phenotype

Genes annotated directly (1):
- Abcc8 (ATP binding cassette subfamily C member 8): treatment, IMP PMID:18854840
